microRNA set: 1-phosphatidylinositol-3-kinase regulator activity (GO:0046935)
Species: Rattus norvegicus
Database: miEAA, GO Annotations indirect mature

microRNAs (6):
rno-miR-139-5p, rno-miR-29a-3p, rno-miR-30a-5p, rno-miR-30c-1-3p, rno-miR-320-3p, rno-miR-378a-3p
